NANOGNB (NANOG neighbor homeobox)
Homo sapiens, ChEA3 tissue library, brain

Content: genes co-expressed with the factor in samples of this tissue

Co-expressed genes (300):
RP11-646I6.3, OCLN, RP11-453N18.1, NMNAT1P4, RP3-520B18.1, AC006042.8, PLIN5, MCOLN2, RDH16, RP11-259P15.4, IPO5P1, ZNF286A, ANGPT4, SLFN12L, DELEC1, DHRS9, DCAF16, HSPD1P5, NLRP12, KCNA7, LINC02898, EFCAB3, NPFFR1, VSIG1, ANKLE1,
RP13-1056D16.2, MRE11, CNOT9, RP11-454F8.2, DNASE1L3, NDUFA9P1, DEPDC1B, ZC3H12D, DUSP10, RP11-544M22.13, NXNL2, CABP4, SPN, NPAP1, FRRS1, RP11-351O1.4, TOR1AIP2, RP11-597G23.1, IKZF3, NIBAN3, RP1-76C18.1, NCOA2, VNN3P, AC013267.1, C5AR2,
SLC25A3P1, NLGN4Y, SH2D3A, RP11-307A17.2, EYA3, SRSF3, HCAR1, TNFRSF9, SACK1F, MEIOB, TRMT10A, SYNE2, KLHL28, ZNF43, TAS1R2, NANOG, MYCBPAP, FANCB, RP11-157L3.11, GGNBP1, IP6K2, LDHAL6CP, AS3MT, SPC24, AC004066.2,
H2AZ1, RP11-51L5.5, SULT1E1, NCMAP, C1orf56, TMEM236, KLRK1, PDE6A, ABCD4, DENND2C, NHSL1, AL365202.1, GUSBP3, PKD1L2, SMC4, RBMY2TP, HES2, CST9LP1, CYB5AP4, ATP8B3, CCDC200, PRDX3, RP3-449O17.1, CYP2B7P, ZNF969P,
KB-1980E6.2, TRIM73, RTTN, TOB1, SREK1, AKR1B15, CCDC38, CFAP69, ZNF98, SPATA31C1, PPP6R3, KCNE1, HPSE, CTD-2311M21.2, TAS2R41, AC009541.1, RP11-11C20.1, IYD, RP4-639J15.2, RAMAC, MRLN, ACER1, AP002962.1, PODNL1, ANXA8,
SDR42E1, IGDCC4, TTC39C, MEIOC, FOXL2NB, AKAP13, RP1-217P22.2, ADRB3, G6PC1, RP3-363L9.1, TECRL, ZNF561, PRC1, SHISAL2A, HTRA4, LPAL2, PROSER3, RP11-515E23.1, SKP1, MRPS17P1, MMS22L, BSND, PRKY, SCIN, TRIM72,
PRDM14, ZNF22, MED17, DYDC2, TNPO1P1, SLC7A9, GTSF1, RP11-114M5.1, DDX50P1, MOCOS, PNLIPRP1, CYB561A3, RP11-460G11.2, F2RL3, TIGD1, ASPM, RBBP5, USHBP1, PPIP5K2, DCUN1D4, TLK1, TCF7L2, LEP, UGT2A1, SLC14A2,
DCLRE1C, MOGAT3, CLEC17A, CTC-359D24.3, PATE4, MCTP2, KCNK6, LA16C-17H1.3, CA6, THRAP3, ATP10B, SLC25A45, WNT9B, RBIS, DNAJC19P5, SPATA6L, AGO1, UVSSA, ZNF433, LRRC37BP1, SPIB, BRD8, CASP10, ANKRD10, ZNF665,
AICDA, OR51H1, RP5-1000K24.2, ADGRD2, KIR3DX1, CDH12, DNAJC22, TFAP2C, ADGRE2, KAT6B, APOBEC3G, HSD17B2, RP11-75A9.3, FGD2, CCL28, ZNF736P10Y, SUPV3L1, TAS2R4, NME6, AC016712.1, AP003068.18, AC013474.4, RP11-203I2.2, ZNF286B, RP11-428G5.7,
EFCAB12, XRRA1, WTAP, CYB5R5, MR1, CSNK1A1, PTAFR, TMSB15B, IL12B, RP11-497K15.1, UGGT2, ARSG, SLC22A25, ZNF195, RP11-568K15.1, KRT18P2, SPATA7, RP11-297K7.1, GRM6, UNGP1, SLC25A6P3, STAM2, GSG1, ZDHHC13, PRND,
FAM76A, AC111200.2, VRK2, MIDEAS, ZNF486, RP11-30B1.1, SRSF6, RUMY2, ZNF660, ZNF791, GCSAML, KCNE4, UGT1A7, ZNF619, RP11-678L1.1, OSTCP8, ZNF284, CDK7, PABPC1P11, LSM12, HELB, CRX, HSP90AB7P, TCF23, TMEM154,
SIGLEC10, C1QTNF9, PRAMEF1, PRRG4, ZNF280D, DERL2, PAFAH1B2, PTBP2, PLA2G2C, TSPAN10, CTCFL, RP11-402K9.1, PARP15, MIR1915HG, CLNK, OLA1P3, MRPS31P5, CRYGD, CLEC4C, RP11-490K7.4, MDS2, ACSM2A, ZNF785, ZNF506, ZNF875
